Organism: Rattus norvegicus
Source: Gene Ontology annotations
Aspect: cellular component
Evidence codes: IBA biological aspect of ancestor; IEA electronic annotation; ISO sequence orthology; ISS sequence or structural similarity

Genes annotated directly (3):
- Htatsf1 (HIV-1 Tat specific factor 1): part of, IBA; IEA; ISO
- Ddx46 (DEAD-box helicase 46): part of, ISS; ISO
- Sf3b4 (splicing factor 3B subunit 4): part of, ISS; ISO

Genes annotated directly: part of, IBA (7):
Bud13 Cwc22 Mfap1a Mfap1al1 Rnf113a1 Rnf113a2 Yju2b

Genes annotated directly: part of, ISO (11):
Snrpepl2, Snrpd3, Snrpd2, Snrpb2, Snrpgl1, Snrpd1, Phf5a, Snrpg, Snrpe, Snrpa1, Sf3a3

Genes annotated directly: part of, IEA; ISO (9):
- Sf3b2 (splicing factor 3b, subunit 2)
- Sf3b5 (splicing factor 3b, subunit 5)
- Sf3a2 (splicing factor 3A subunit 2)
- Snrpf (small nuclear ribonucleoprotein polypeptide F)
- Sf3b3 (splicing factor 3b, subunit 3)
- Sf3b1 (splicing factor 3b, subunit 1)
- Snrpb (small nuclear ribonucleoprotein polypeptides B and B1)
- Sf3b6 (splicing factor 3B, subunit 6)
- Sf3a1 (splicing factor 3A subunit 1)

Further genes annotated to more specific terms (86):
Aqr Bcas2 Bud31 Cactin Casc3 Cdc40 Cdc5l Cirsr Crnkl1 Cwc15 Cwc25 Cwc27 Ddx42 Dhx15 Dhx16 Dhx38 Dhx8 Eftud2 Eif4a3 Fam32a Frg1 Gcfc2 Ik Isy1 Kin
Linc00176 LOC120099250 LOC120100604 LOC134479427 LOC134482366 Lsm2 Lsm3 Lsm4 Lsm5 Lsm7 Lsm8 Luc7l1 Luc7l2 Magoh Magohb Naa12 Nkap Plrg1 Ppie Ppil1 Ppil2 Ppil4 Ppwd1 Prkrip1 Prpf18
Prpf19 Prpf3 Prpf31 Prpf38a Prpf39 Prpf4 Prpf6 Prpf8 Psme3ip1 Rbm22 Rbm8a Rbmx2 Sart1 Slu7 Smu1 Snip1 Snrnp200 Snrnp40 Snrnp70 Snrpc Snrpd3l1 Snrpn Snu13 Snw1 Srrm1
Srrm2 Syf2 Tfip11 Txnl4a U2af2 Wbp4 Wdr70 Xab2 Yju2 Yju2l1 Zmat2

GO term: U2-type spliceosomal complex
Any spliceosomal complex that forms during the splicing of a messenger RNA primary transcript to excise an intron that has canonical consensus sequences near the 5' and 3' ends.
Identifier: GO:0005684
Synonyms: major (U2-type) spliceosomal complex; major spliceosomal complex
Parent terms: is a spliceosomal complex
Child terms with annotated genes: commitment complex (4); U2-type prespliceosome (17); U2-type precatalytic spliceosome (53); U2-type catalytic step 1 spliceosome (72); U2-type catalytic step 2 spliceosome (42); U2-type post-mRNA release spliceosomal complex (3); U2-type post-spliceosomal complex (1)
